# GOBP_REGULATION_OF_HYDROLASE_ACTIVITY

Organism: Mus musculus
Source: MSigDB 2026.2.Mm, GO biological process

regulation of hydrolase activity

Members (238):
Ptprn2, Rgs8, Net1, Sfrp2, Bcr, Dab2ip, Chp1, Popdc1, Rasgrp2, Rgma, Tiam1, Rhoa, Lrrk2, Evi5l, Ndel1, Vsir, Atp5if1, Ttc8, Sp7, Amph, Mex3b, Mmp2, Mtss2, Crkl, Spink6,
Rab11fip2, Pip5k1a, Prex1, Mmut, Itgb1bp1, Itga2, Tmem225, S100a10, Eif2b4, Rapgef1, Nedd9, Serpina1e, Ccdc125, S1pr1, Arap1, Eif2s1, Plxnb2, Cdk5rap3, Tbc1d7, Evi5, Amot, Snx13, Prss22, Asap3, Sh3bp4,
Rhog, Sipa1l1, Serpinb1c, Ppp1r42, Sema4d, Lepr, Syde1, Snx9, Gm2a, Tbc1d20, Rapgef2, Pla2g5, Gna13, Epm2a, Stfa1, Rgs4, Serpina1d, Rpl5, Arhgap24, Dock8, Pycard, Por, Ppp1r17, Scrib, Wrn,
Timp2, Serpina1b, Iqsec3, Rgp1, Kalrn, Hpca, Rap1a, Dock9, Tmem106b, Plxnb1, Sh3bp1, Nf1, Mkks, Nos3, Serpinb8, Egln1, Zc3h15, Snx18, Psenen, Arhgef7, Prtn3, Prkcz, Arrb2, Odam, Tmem132c,
Apoa1, Usp6nl, Rasgrf1, Grn, Rtn4r, Arl2, Akirin2, Apc2, Rasgrp1, Slc27a4, Rgs14, Tsc1, Adcyap1, Serpine2, Myo9b, Eif2b1, Camk2b, Bbs4, Coro1c, Usp17le, Apoa2, Arhgap35, Rgs6, Plxnb3, Crb2,
Stfa2, Lmf1, Arhgef5, Ralgapb, Grhl3, Rapgef3, Bcar3, Serpinb1a, Ric1, Ezh2, Rgs10, Arhgap42, Fabp1, Spry2, Rack1, Itgb1, Chp2, Map2k1, Uri1, Ptk2b, Ntrk1, Pecam1, Ralgapa1, Tbc1d2, Timp1,
Rap1gds1, Rap1gap, Arhgap11a, Epha2, Arpp19, Spink2, Fgfr3, Arhgef19, Prelid1, Ntrk2, Cav1, Bin1, Dennd1b, Fgfr2, Arhgef16, Abr, Tmed2, Rab3gap2, Rcn3, Arhgap44, Tbc1d30, Psap, Serpinb1b, Rgs16, Tank,
Akt2, Itga6, Plin5, Serpina1a, Renbp, Angptl8, Dock11, Ngef, Ripor1, Gpsm1, Ccdc159, Fetub, F2rl1, Serpinb13, Dennd1a, Smad3, Chn1, Gnao1, Tbc1d10b, Eppin, Mast3, Bmp2, Ecm1, Spry1, Antxr1,
Angptl4, Ralbp1, Arfgef1, Ect2, Ccn1, Crk, Ralgapa2, Icam1, Vav1, Spink1, Gapdh, Epha4, Ripor2, Thy1, Rcc2, Rhoc, Spink5, Rgs1, Cast, Rgs7, Lrch1, Rgn, Mtmr9, Serpine1, Srgap2,
Spock3, Arrb1, Als2, Dock10, Svbp, Rrp1b, Tbc1d15, A2m, Bag4, Nos1, Sgsm3, Rangap1, Pnlip

Exact source: GO:0051336
